# Meier-Gorlin syndrome 3

Organism: Rattus norvegicus
Source: Rat Genome Database disease ontology annotations
Evidence codes: ISO sequence orthology

A Meier-Gorlin syndrome that has material basis in homozygous or compound heterozygous mutation in the ORC6 gene on chromosome 16q11.

Genes annotated directly (1):
- Orc6 (origin recognition complex, subunit 6): ISO from OMIM; ISO from ClinVar PMID:17576681

Identifier: DOID:0080514
Synonyms: MGORS3; ORC6-RELATED CONDITION
Parent terms: is a autosomal recessive disease; is a Meier-Gorlin syndrome
